androgen independent prostate cancer
Homo sapiens, DisGeNET, all sources

UMLS: C1654637
Class: Neoplastic Process

Score 0.1 to 0.3 (2):
AR, EGFR

Score below 0.1, mostly text-mined (188):
BCL2, KLK3, TP53, EGF, ERBB2, GHRH, IL6, CXCL8, PIK3CA, PIK3CB, PIK3CD, PIK3CG, AKT1, CCND1, ESR2, GRP, HIF1A, COL18A1, BIRC3, CASP3, CDKN1A, CTNNB1, EDN1, EPHB2, ID1,
IGFBP3, IL4, LEP, MT-CO2, PIM1, PPARG, MAPK1, PTGS2, RGS2, TGFB1, CFLAR, LONP1, PDZD2, SLC12A9, TRPM8, MIR146A, MIR221, MIR222, MTCO2P12, ACP3, AKT2, ALOX5, AIRE, BIRC2, XIAP,
AQP9, AREG, BGLAP, BRCA2, DDR1, CALCA, CASP2, RUNX2, CCK, CDKN1B, CLK2, CYP3A4, CYP17A1, DUSP1, EGR1, ENO1, EREG, ERG, ESR1, ETV1, EZH2, FGF8, FOXO3, FOS, FOSB,
GLI2, GOLGB1, GPER1, FFAR1, NR3C1, GSTP1, GTF2H2, HOXC8, HPD, HSP90AA1, MRPL58, IGFBP6, CCN1, IL15, ITK, JUN, JUNB, JUND, KDR, LOXL2, MCL1, MEF2C, KMT2A, MME, MMP3,
MMP9, MUC1, PAWR, PAX2, PBX1, ABCB1, PLA2G1B, PLA2G2A, PLAG1, PPP2CA, PTPA, PRKCA, PRKCB, MAPK3, MAP2K5, PROS1, PTEN, RET, CXCL5, SFRP4, SGTA, SLC22A3, SOX2, STAT3, TLR2,
TMPRSS2, TNF, TP73, TWIST1, USF2, VCP, VIM, VIP, TFPI2, NCOA4, FOSL1, PTP4A2, PLA2G6, PLA2G10, TNFSF10, CCN6, NR1I2, MBD2, F2RL3, ABCG2, NPEPPS, AKT3, DHRS9, TNK2, YAP1,
CIB1, KAT5, IFI44, IVNS1ABP, NEU3, JTB, SUB1, PTGR1, MLC1, IL17RA, AGO2, SGSM3, PSAT1, VSX1, LEF1, TNFRSF12A, PMEPA1, PRDM16, MOSPD3, ATPAF1, WDR77, STEAP4, RIOX1, ARHGAP24, IL17RC,
PRRT2, HIPK1, FFAR4, PWAR4, LIN28B, MIR200B, MIR21, MIR212, MIR34A, MIR616, MIR618, LOC110351180, H3P33
